Gene set: LN-319
Species: Homo sapiens
Database: Enrichr library DepMap CRISPR GeneDependency CellLines 2023
Set type: genes whose CRISPR knockout reduces the fitness of a cancer cell line
Resource: https://depmap.org/

Genes (394):
KRTAP10-9, EED, SLC25A10, LARP4, LAP3, MARCHF9, POLR1G, DIDO1, NSMCE1, ZDHHC11, MRPL51, TRAF2, KIAA1143, ZFP36L1, TADA2A, ITGB5, GAGE12H, FOXM1, GLRX5, OR7G2, KRTAP4-3, MRPS25, RCOR1, PFDN4, TRUB2,
PYM1, LAGE3, MYBL2, MT2A, KLF5, TRIM9, BCS1L, WDR26, SEPSECS, BRI3, SLC25A38, NXT1, C1QBP, MRPL28, EIF5B, EMC2, TRIM28, CHTF18, LRRC37A2, PTDSS1, NSMCE4A, ERBB2, NFE2L3, MAP1LC3B, CYP2A13,
MED24, RHBDF1, SGPP1, MRPL15, GOLGA6B, DUXA, DIP2B, RAB43, CYP4F11, MRPL50, TSFM, TMEM242, BMPR1A, UBE2S, CTXN1, SLC39A10, ATXN10, ZMYND8, NISCH, DPY30, TOX4, CBLL1, NDUFS2, FAM50A, RMND1,
LRRC37A3, MPV17L2, TAF4, ATP5PF, ZNRD2, ASPM, SOWAHC, COP1, MED19, LIN9, OS9, WARS2, CHD8, BCDIN3D, PAFAH1B3, MT1X, NDUFB2, CLPB, LST1, SALL1, PDCL3, GOLGA8N, NDUFAF4, SMG8, CIMAP2,
ATP5PO, RDH5, TRIP13, ITGAV, MASP2, HSD17B12, NSMCE2, UQCRQ, SSBP3, IMMT, RARS2, CYC1, YEATS2, MYCN, EHMT2, PBX2, MRPL16, INHBE, TECR, MRPS6, MRM2, TYRO3, CEP135, H3C4, MRPL23,
GCN1, PRR7, BTAF1, COX6C, COX11, H2AC8, POC1A, MEN1, PSPC1, PTCD1, FOXO3, HOXC10, EMC1, ZNF479, SLC25A5, EEFSEC, UBE2V1, TACC3, SRSF4, EPC2, GPR179, MRPL40, CACYBP, MRPL1, BTBD10,
GFM1, CTDNEP1, KPNA2, TMEM165, ANTKMT, ERBB3, CLPP, MED23, PSTK, H2AC25, GSTM3, FAF2, DYRK1A, WWTR1, RNF41, LCE3A, ATP5MG, NACC1, DPM3, SAMD4B, SEPHS2, TRA2A, LARP1, POTEH, PARL,
THEMIS2, PPIH, DLG5, VPS54, COA7, OR2T2, RAB11A, HSPA14, PRDM16, VKORC1L1, LRRC37B, MIOS, CROCC, NUPR2, ZNF236, KIF22, CITED4, SVBP, CDK5RAP3, ARHGAP11A, SMPD4, FOSL2, MLX, CAMKK2, CEP55,
ZC3H13, REXO2, DNAJC19, NME2, GPI, ICE2, PYURF, CMIP, ZNHIT1, MUC20, STT3A, RCC1L, TNPO1, MKRN1, AGAP2, CIT, TAF13, E2F1, NOA1, INTS15, TIMM17A, METTL17, TRIM61, SUZ12, MICOS10,
SUGP2, ANKRD65, KLHL11, BLTP2, NUP188, MTRFR, TAFAZZIN, PDE12, MRPL47, C1QTNF4, COX6B1, DDN, HSD17B10, CENPP, TUSC2, KLF7, OR4C13, AMY2A, QRSL1, MED7, RNF31, TAMALIN, PRDX2, NDUFA9, LIN54,
CEP131, SLC2A1, TOR2A, LGALS7B, COG2, COQ2, AIFM1, SIMC1, SOX2, PITX1, MED10, OR4C46, CFAP77, CASC3, PRUNE1, TMEM127, NEDD9, ZNF593, PARN, MRPS26, DDX19A, SMURF2, HNRNPF, ATP23, E2F3,
YME1L1, HMGN1, HNRNPA2B1, OR1E2, BAP1, PRRC2A, TIMMDC1, XYLT2, FAM229A, PIK3CD, PDCD5, OR2T35, DDA1, SLIRP, MRPS35, TRMT61B, PLEKHM1, TXNRD1, CDC25B, CARM1, CS, HOXC5, COXFA4, ZNF217, NUP58,
NFKBIE, PSMG1, FERMT2, HNRNPA1, ZZZ3, BIRC2, WDR73, KRT4, FOXG1, CA5A, NPB, TXNDC9, MRPL17, VPS36, KRTAP5-3, AASDHPPT, TMEM205, MRPL24, TWF1, H2AC21, P4HTM, DICER1, SLC25A51, MZT2A, CEP85,
MRPL58, TUBD1, NDUFAF3, GSX2, SP1, TIGIT, COA5, ZFC3H1, FIS1, SSBP1, SEC62, COIL, TSPYL5, AKIRIN1, MAP6D1, ARL4D, TIMM8A, ARPC2, EDC4, GRSF1, CTC1, MYG1, SGCE, MANF, NDUFB4,
VTI1B, UCHL5, PCM1, PRKAR1A, RPUSD3, LARP6, MRPL14, TMCO6, PLIN4, SLC17A9, ATP5ME, LLPH, C2orf68, RTN4IP1, NDUFA6, DSCC1, NPEPPS, CACNA1G, TEFM, VCF2, NDUFA2, PDCD6IP, EPOP, PAQR6, MRPL48,
COG6, SLC35B2, PRORP, CTDSP2, IDH3A, RPP25L, PAX6, ATP5MC1, FBLIM1, MT1HL1, DVL3, TSC22D2, MICOS13, ENDOG, NDUFA8, DET1, UBE4B, SHOC2, CPAMD8
